congenital fibrosis of the extraocular muscles 3A
Xenopus laevis, Alliance of Genome Resources disease annotations

A congenital fibrosis of the extraocular muscles that is characterized by a variable phenotype where individuals may not have bilateral involvement, may be able to raise the eyes above midline, or may not have blepharoptosis and that has material basis in heterozygous mutation in the TUBB3 gene on chromosome 16q24.

Identifier: DOID:0081017
Synonyms: CFEOM3A; congenital fibrosis of extraocular muscles 3A, with or without extraocular involvement; FEOM3 LOCUS
Parent terms: is a autosomal dominant disease; is a congenital fibrosis of the extraocular muscles; is a Hereditary Eye Diseases
Evidence codes: IEA electronic annotation

Associated genes (2):
- tubb3.L (tubulin beta 3 class III L homeolog): implicated via orthology, IEA based on TUBB3 (Hsa)
- tubb3.S (tubulin beta 3 class III S homeolog): implicated via orthology, IEA based on TUBB3 (Hsa)
